taurine transmembrane transport
Homo sapiens, Gene Ontology annotations

The directed movement of taurine into, out of or within a cell, or between cells, by means of some agent such as a transporter or pore.

Identifier: GO:0015734
Parent terms: is a alkanesulfonate transmembrane transport; is a nitrogen compound transport
Aspect: biological process
Evidence codes: IBA biological aspect of ancestor; IDA direct assay; IEA electronic annotation; IMP mutant phenotype; ISS sequence or structural similarity; TAS traceable author statement

Genes annotated directly (4):
- LRRC8D (leucine rich repeat containing 8 VRAC subunit D): involved in, IMP PMID:28193731
- SLC36A1 (solute carrier family 36 member 1): involved in, IDA (has target start location external side of plasma membrane; has target end location cytoplasmic side of plasma membrane) PMID:19074966
- SLC6A13 (solute carrier family 6 member 13): involved in, ISS (part of hepatocyte; has target start location external side of plasma membrane; has target end location cytoplasmic side of plasma membrane); ISS (part of liver); IEA
- SLC6A6 (solute carrier family 6 member 6): involved in, IDA (has target start location external side of plasma membrane; has target end location cytoplasmic side of plasma membrane) PMID:19074966; IMP (occurs in mononuclear cytotrophoblast cell; has target start location external side of plasma membrane; has target end location cytoplasmic side of plasma membrane) PMID:23519128; IDA PMID:31903486; TAS PMID:8010975; 2 more

Genes annotated directly: involved in, IEA (4):
- LRRC8A (leucine rich repeat containing 8 VRAC subunit A)
- LRRC8C (leucine rich repeat containing 8 VRAC subunit C)
- SLC16A6 (solute carrier family 16 member 6)
- SLC6A11 (solute carrier family 6 member 11)
